Set: SCN3B IDG ionchannel ARCHS4 coexpression
Species: Homo sapiens
Database: Enrichr library ARCHS4 IDG Coexp
Set type: genes whose expression correlates most with the named gene across public RNA-seq samples
Resource: http://amp.pharm.mssm.edu/archs4

Genes (299):
ABI2, ACTL6B, ADAM22, ADCY1, ADGRB2, ADGRL1, AGAP2, AJAP1, AK5, ANK2, ANK3, ANKS1B, APBA1, APBA2, APBB1, APC2, APLP1, ARHGDIG, ARHGEF4, ARHGEF9, ARNT2, ASTN1, ATCAY, ATP1A3, ATP1B1,
ATP1B2, ATP2B2, ATP2B3, ATP6V0A1, ATP6V1G2, ATP8A2, ATP9A, B3GAT1, BEX1, BMERB1, BRINP1, BRSK1, BRSK2, BSN, C11orf87, C14orf132, CA11, CABP1, CACNA1E, CACNG3, CACNG8, CADM2, CADM3, CALM1, CALM3,
CALY, CAMK2A, CAMK2B, CAMK2N1, CAMTA1, CASKIN1, CCDC184, CDK5R1, CDK5R2, CDKL5, CELF3, CELF4, CELF5, CEND1, CHD5, CHL1, CHN1, CHRM1, CHRNB2, CHST1, CLIP3, CLVS2, CNTN1, CREG2, CRMP1,
CSRNP3, CTNNA2, CTNND2, DCLK1, DDN, DIRAS1, DIRAS2, DLG2, DLG4, DLGAP1, DNAJC6, DNM1, DNM3, DOCK3, DPP6, DUSP8, ELAVL3, ENC1, ENO2, EPB41L1, FAIM2, FAM131B, FAM163B, FAM219A, FAXC,
FBLL1, FEZ1, FRMPD4, FRRS1L, GABBR1, GABBR2, GABRA1, GABRA4, GABRB3, GAP43, GDAP1L1, GDI1, GNAO1, GNG3, GRIA2, GRIN1, GRIN2A, GRIN2B, GRM5, HECW1, HPCA, HPCAL4, HS6ST3, HSPA12A, IDS,
INA, JPH3, JPH4, KALRN, KCNA1, KCNA2, KCNC2, KCNH1, KCNJ4, KCNJ9, KCNQ2, KCNT1, KCTD16, KIAA1549L, KIF1A, KIF1B, KIF3A, KIF3C, KIF5A, KIF5C, KLC1, LHFPL4, LINGO1, LMTK3, LONRF2,
LRTM2, LSAMP, LY6H, MAP1A, MAP1B, MAP2, MAPK8IP1, MAPK8IP2, MAPRE3, MGAT5B, MPPED1, MTURN, MYO5A, MYT1L, NALCN, NAPB, NCAM1, NCDN, NCS1, NDFIP1, NDRG4, NFASC, NGEF, NMNAT2, NOVA1,
NPTXR, NRGN, NRXN2, NSG2, NTRK3, NYAP1, OLFM1, OPCML, OTUD7A, PACSIN1, PAK3, PALM, PCDHGC5, PCLO, PCSK1N, PDZD4, PGBD5, PGM2L1, PHF24, PHYHIP, PIANP, PNMA2, PNMA8A, PNMA8B, PPP2R2B,
PPP2R2C, PREPL, PRKAR1B, PRRT2, PSD, PSD2, PSD3, PTPN5, PTPRD, PTPRN2, PTPRT, RAB3A, RAB3C, RAB6B, RAPGEF4, RASGRF1, RBFOX1, RCAN2, REEP2, RIMS3, RORB, RP3-403A15.5, RP5-1187M17.10, RPH3A, RTN1,
RTN3, RUNDC3A, SCAMP5, SCD5, SCN2A, SCN2B, SCN8A, SEPTIN3, SEPTIN5, SEZ6L2, SGIP1, SHC3, SHISA7, SLC12A5, SLC17A7, SLC22A17, SLC6A17, SLC6A7, SLC8A2, SLITRK1, SMIM10L2A, SMIM43, SNAP25, SNAP91, SNCB,
SNPH, SOBP, SPTBN4, SRCIN1, ST8SIA3, STMN2, STMN3, STMN4, STX1A, STX1B, STXBP1, SULT4A1, SV2A, SV2B, SVOP, SYN1, SYN2, SYNGR1, SYNGR3, SYP, SYT1, SYT11, SYT13, TMEM130, TMEM151A,
TMEM151B, TMEM178B, TMEM35A, TMEM59L, TMOD2, TPPP, TRIM2, TSPAN7, TSPYL4, TTBK1, TTC9B, TTLL7, TUBA1A, TUBB2A, UBE2QL1, UCHL1, UNC13A, UNC5A, VAMP2, VSNL1, VXN, YWHAG, YWHAH, ZNF365
